Organism: Mus musculus
Source: Enrichr library ChEA 2022
Set type: target genes near binding peaks of a transcription factor in ChIP experiments
Resource: https://maayanlab.cloud/chea3/

Genes (1651):
Aaas Aatf Abcc4 Abcd4 Abhd15 Abhd6 Abi2 Abl2 Acadl Acadm Acbd4 Ccr10 Acot1 Acp5 Actg1 Actr3 Adam23 Adamts2 Adamts5 Adamts6 Adamtsl5 Adarb1 Adcy2 Adcy3 Adcy6
Adcyap1 Adipor2 Adora1 Adra1a Adra2a Adra2c Adrb1 Adrb3 Agap2 Agap3 Agtpbp1 Ahsg Aip Alcam Aldh3a1 Aldh9a1 Alox12 Alpi Alx1 Alx4 Amacr Amn Anapc16 Angel2 Angptl6
Ankle2 Ankrd34a Ankrd34b Ankrd39 Ankrd44 Ankrd53 Ankrd9 Ankzf1 Anp32b Anp32e Ap1s3 Apba1 Apc2 Apoa5 App Aqp2 Arfgef1 Arhgap24 Arhgap33 Arhgap9 Arhgef15 Arhgef17 Arhgef19 Arhgef3 Arid3a
Arid5a Arl4c Arl5c Arl6ip4 Arrdc3 Arsa Arsi Arx Ascl1 Asgr2 Aspdh Asphd2 Atf3 Atf6 Atg9b Atic Atoh1 Atoh7 Atp12a Atp1a3 Atp6v1h Auts2 Avp Avpr1a Azin1
B3gat2 B3gnt6 B3gnt7 B3gnt9 B4galnt1 B4galnt2 B4galnt4 Baalc Bag2 Bahcc1 Bahd1 Barhl1 Barhl2 Barx1 Batf3 Baz1a Bbx Bcan Bcl11a Bcl11b Bcl2 Bcl2l11 Bcl6b Bcor Bcorl1
Bcr Bend3 Bend6 Bhlha9 Bhlhe40 Bicc1 Bmf Bmi1 Bmp4 Bmp6 Bmp7 Bmpr2 Boc Bok Boll Brd2 Bst1 Bsx Btbd17 C1ql1 C1ql2 C1qtnf4 C2cd4b Cabp7 Cacna1e
Cacna1h Cacna1s Cacnb3 Cadm1 Cadm2 Cadps Cadps2 Camk1d Camk2b Camk2n2 Capn10 Capn2 Capns1 Casq2 Casz1 Cav1 Cbln1 Cbr3 Cbs Cbx4 Cbx8 Ccbe1 Ccdc102a Ccdc141 Ccdc157
Ccdc30 Ccdc40 Ccdc85a Ccdc85c Ccdc88a Ccnd1 Ccnd2 Ccne2 Ccno Cd37 Cd46 Cd63 Cd7 Cdc14a Cdc42ep1 Cdc42ep4 Cdc50b Cdc73 Cdh10 Cdh2 Cdh20 Cdh22 Cdh6 Cdh7 Cdk5r2
Cdk5rap3 Cdk6 Cdkn2b Cdt1 Cdx1 Cdx2 Cdx4 Cebpa Cebpb Cebpd Celf4 Celsr1 Celsr3 Cfc1 Cgn Chadl Chd3 Chd7 Chd9 Chpf Chrd Chrna10 Chrnd Chst1 Chst10
Chst12 Chst3 Chst5 Cilp2 Clasp1 Clcnkb Cldn3 Cldn5 Cldn7 Clec14a Clrn1 Cmpk2 Cnih3 Cnksr3 Cnn3 Cnnm1 Cnnm4 Cnot6l Cnr2 Cntn1 Coasy Col11a1 Col13a1 Col14a1 Col17a1
Col19a1 Col27a1 Col2a1 Commd3 Comp Comtd1 Cops8 Coq10b Cox5b Coxfa4l2 Cpa2 Cpa4 Cpne8 Cpsf4l Crabp1 Cradd Creg1 Creg2 Crh Crhbp Crhr1 Crip2 Crlf1 Cry1 Cryba2
Cryga Csmd1 Csmd3 Csnk1a1 Ctdsp1 Ctdspl Ctnnd2 Ctr9 Ctu1 Cul9 Cuzd1 Cxcr4 Cygb Cyp11a1 Cyp1b1 Cyp26a1 Cyp26b1 Cyp26c1 Cyp27b1 Cyp46a1 Cys1 D2hgdh Dab1 Dapk1 Dapp1
Dbr1 Dbx1 Dcaf5 Ddit4 Ddit4l Ddn Ddx18 Degs1 Dek Des Dgkd Dhrs13 Dio3 Dkk2 Dlk1 Dlk2 Dll1 Dll3 Dlx3 Dlx4 Dmbx1 Dmrt3 Dmrta2 Dnajb5 Dnajc22
Dnase2b Dnm3 Dnmt3a Dock10 Dpf3 Dpp10 Dppa3 Dpysl5 Dram1 Drc8 Drd4 Dsel Dstyk Dtx1 Dtymk Duox2 Duoxa2 Dusp1 Dusp12 Dusp3 Dusp4 Dusp6 Dut Dydc2 Dyrk2
Dzip1 Eapp Ebf1 Ebf2 Ecel1 Echdc1 Edaradd Edil3 Ednrb Eef2k Efhd1 Efna3 Efnb3 Efr3b Efs Egfr Egln3 Egr1 Egr2 Egr3 Eif4e1b Eif5a Elfn1 Ell2 Elof1
Elovl3 Elovl7 Elp3 Emb Emid1 Eml6 Emp2 Emp3 Emx1 Emx2 En1 En2 Enah Eno3 Enpp1 Eomes Epas1 Hlf Epcam Epha4 Erbb4 Ercc6 Erg Ermp1 Esam Espn
Esr2 Esrp1 Esrrg Esyt1 Etnk2 Etv1 Etv2 Evx1 Evx2 Ext1 Eya4 Fabp3 Fam110c Fam135a Fam163a Fam168b Fam169a Fam174a Fam174b Fam184a Fam20a Fam20c Fam43a Fam72a Fam78b
Farp1 Fbll1 Fbln1 Fbn1 Fbn2 Fbp2 Fbxl19 Fbxo30 Fbxo33 Fbxo7 Fcrlb Fev Fezf1 Fezf2 Ffar2 Fga Fgb Fgf10 Fgf12 Fgf18 Fgf5 Fgf8 Fgf9 Fgfr1 Fgfr2
Fgr Fhdc1 Fhl2 Fjx1 Fkbp5 Fli1 Flrt2 Flt1 Flt4 Flywch2 Fmn2 Fn1 Fos Fosl2 Foxa1 Foxa2 Foxb1 Foxc1 Foxc2 Foxd1 Foxd2 Foxd3 Foxd4 Foxe1 Foxe3
Foxf2 Foxg1 Foxl1 Foxo1 Foxo3 Foxp2 Frem2 Frrs1 Frs2 Fst Fyn Fzd1 Fzd2 Fzd3 Fzd5 Fzd7 Fzd8 G3bp1 Gaa Gab1 Gabarapl2 Gabra1 Gabrb3 Gad1 Gad2
Gadd45b Gadd45g Galnt10 Galr2 Gas1 Gata2 Gata4 Gata6 Gbp5 Gbx2 Gcgr Gclc Gclm Gcm2 Gdf11 Gdf6 Gdf7 Gdnf Gfap Gfi1 Gfra1 Git1 Gja1 Gjb2 Gjd3
Gkap1 Gldc Gli2 Gli3 Glrx2 Gls Gltpd2 Gna14 Gnai2 Gnat1 Gng7 Gnl1 Gp5 Gpaa1 Gpc1 Gpc5 Gpc6 Gphn Gpr149 Gpr155 Gpr176 Gpr25 Gpr37 Gpr45 Gpr84
Gpr88 Gprc5b Gprc5c Grap2 Grb10 Grik1 Grik2 Grin2a Grip1 Grm4 Grm6 Grtp1 Grwd1 Gsc Gsc2 Gse1 Gsg1 Gstt2 Gsx1 Gsx2 Gtf3c3 Gtf3c6 Guca1a Hacl2 Hand1
Hand2 Hapln2 Hapln4 Has2 Haus4 Hdac2 Hdgfl1 Heatr6 Heca Hectd1 Hecw2 Hes2 Hes3 Hes6 Hes7 Hey1 Hey2 Hhipl1 Hic1 Hivep1 Hivep2 Hjurp Hlx Hmga2 Hmx1
Hnf1b Hnrnph1 Hook2 Hoxa1 Hoxa10 Hoxa13 Hoxa2 Hoxa7 Hoxa9 Hoxb1 Hoxb13 Hoxb2 Hoxb3 Hoxb4 Hoxb5 Hoxb6 Hoxb7 Hoxb8 Hoxb9 Hoxc10 Hoxc12 Hoxc6 Hoxc8 Hoxc9 Hoxd11
Hoxd12 Hoxd13 Hoxd3 Hoxd9 Hpcal1 Hpse2 Hr Hrk Hs3st3a1 Hs3st3b1 Hs3st5 Hs6st3 Hsd17b1 Hsd17b14 Hsf4 Hsf5 Hsp90ab1 Hspa1a Hspa1b Hspa2 Hspb2 Htr1a Htr6 Htr7 Ica1l
Icam5 Id2 Id4 Ido2 Ier5 Ifi30 Ifngr1 Igf2bp3 Igfbp3 Igfbp4 Igfbp5 Igsf21 Igsf8 Igsf9 Ihh Ikzf1 Ikzf2 Il13 Il17d Il31ra Il33 Il6st Ildr2 Ilkap Impa2
Impdh1 Ina Inhba Inhbb Inpp1 Insl3 Insm1 Insm2 Ipo9 Iqgap2 Irak3 Irf4 Irs1 Irs2 Irs4 Irx2 Irx3 Irx4 Irx5 Isg20 Isl1 Islr2 Ism1 Itga1 Itpka
Jag1 Jph1 Jun Kat2b Kazald1 Kbtbd11 Kbtbd7 Kcna1 Kcna6 Kcnab3 Kcnb1 Kcnc2 Kcnc3 Kcnd3 Kcnh3 Kcnh8 Kcnj10 Kcnj2 Kcnj9 Kcnk10 Kcnk13 Kcnk2 Kcnk9 Kcnmb4 Kcnn4
Kcnq5 Kcns1 Kcns2 Kcnt2 Kcnv2 Kctd12 Kctd16 Kdelr3 Kdm1a Kdm2a Kdm3b Kdm5b Khdrbs2 Khdrbs3 Kif13a Kif16b Kif1a Kif21a Kif26a Kif26b Kif27 Kif5c Kifap3 Kiss1r Klf1
Klf16 Klf9 Klhdc8a Klhl14 Klhl17 Klhl29 Klhl30 Klhl35 Klk15 Mafa Kpna1 Kpnb1 Kremen1 Krt1 Krt18 Krt222 Krt8 Krtap11-1 L3mbtl3 Lad1 Lamc2 Laptm4b Larp1b Lats1 Lats2
Lax1 Lbr Lbx1 Lef1 Lefty1 Lefty2 Lemd1 Letm2 Letmd1 Lfng Lgals1 Lgr5 Lhx1 Lhx2 Lhx3 Lhx4 Lhx5 Lhx8 Lhx9 Lin7a Tbx1 Lmbr1l Lmbrd1 Lmnb1 Lmo1
Lmo4 Lmx1a Lmx1b Lonrf2 Lpgat1 Lrba Lrfn5 Lrg1 Lrig2 Lrig3 Lrp1b Lrp2 Lrp4 Lrrc10b Lrrc18 Lrrc3 Lrrc30 Lrrc32 Lrrc4 Lrrc46 Lrrfip1 Lrrn2 Lsm14b Lsm7 Ltbp4
Ltc4s Lyg2 Lyl1 Lypd1 Lyplal1 Mab21l1 Mab21l2 Macf1 Maf Mafb Magee1 Mal Maml3 Man2a1 Map3k5 Map3k9 Map4k4 Mapk11 Mapk15 Mapk4 Mapkapk2 Ebf3 Mapt Marcks Mars2
Matk Maz Mbd3 Mbnl2 Mboat1 Mcm3 Mdga1 Me2 Mef2d Meis1 Meis2 Meox2 Mest Metrnl Mfhas1 Mfsd2a Mfsd6 Mgat4b Mical1 Micall1 Mif Mipol1 Mknk2 Mkx Mlf2
Mllt3 Mmp21 Mnx1 Mos Mgat2 Moxd1 Mpp2 Mpped2 Mpst Mras Mreg Mrpl44 Mrps23 Mrps9 Mrs2 Msc Msl1 Msx1 Msx2 Mxd3 Mxi1 Mxra8 Myb Mybl2 Mybpc3
Mycn Myl7 Myo10 Myo1b Myo1d Myo5b N4bp2 Nab1 Naf1 Nags Nampt Nat8l Ncam1 Nckap5l Ndrg1 Ndst2 Nefh Nefl Nek7 Nell2 Nes Neto1 Neurl3 Neurod1 Neurod2
Neurog1 Neurog2 Neurog3 Nfatc1 Nfatc4 Nfia Nfil3 Nfkbia Ngfr Nhlh1 Nhlh2 Nhlrc1 Nhp2 Nhsl1 Nid2 Nin Nkain3 Nkd2 Nkpd1 Nkx1-2 Nkx2-1 Nkx2-2 Nkx2-3 Nkx2-5 Nkx2-6
Nkx3-2 Nkx6-1 Nkx6-3 Nlgn2 Nmbr Nmnat2 Nnt Nodal Nog Myc Nos2 Notch3 Nova1 Npas2 Npas3 Npbwr1 Npdc1 Nppc Npr1 Npr3 Nr1d1 Nr2c1 Nr2e1 Nr2f1 Nr2f2
Nr3c1 Nr3c2 Nr4a2 Nr4a3 Nr5a1 Nrbp2 Nrcam Nrg2 Nrg3 Nrn1 Nrp1 Nrp2 Nrxn1 Nsmaf Nt5dc2 Nt5e Ntf3 Ntn1 Ntn4 Ntrk3 Nuak2 Nudt12 Nup160 Nxn Nxph1
Nxph3 Obscn Obsl1 Ocel1 Ogfrl1 Olig2 Olig3 Onecut1 Onecut2 Onecut3 Optc Id3 Osbp2 Osr1 Osr2 Otp Otx1 Ovol2 P4ha1 Pacsin3 Pam Panx2 Papola Paqr4 Paqr8
Pard3b Parp8 Parvb Patz1 Pax1 Pax2 Pax3 Pax6 Pax7 Pax8 Pax9 Pbx1 Pbx3 Pcbp4 Pcdh10 Pcdh11x Pcdh17 Pcdh19 Pcdh8 Pcdha1 Pcdha11 Pcdha12 Pcdha3 Pcdha5 Pcdhb11
Pcdhb7 Pcdhga10 Pcdhga11 Pcdhga12 Pcdhga8 Pcdhgb4 Pcdhgb6 Pcdhgb7 Pcdhgc3 Pcgf2 Pcsk1n Pcsk5 Pde8a Pdgfa Pdgfb Pdgfra Pdha2 Pdhb Pdlim2 Pdx1 Pef1 Peg10 Peli2 Per1 Per2
Perp Pf4 Pfkfb2 Pfn3 Pgap1 Phf13 Phgdh Phlda1 Phlda3 Phldb3 Phlpp1 Phospho1 Phox2a Phpt1 Pi16 Pik3c2b Pik3c3 Pik3ip1 Pim3 Pip5k1c Pipox Pitpnc1 Pitx1 Pitx2 Pknox2
Pkp1 Pla2g12a Plcg2 Plcl1 Plcxd1 Pld5 Plec Plek2 Plekhb2 Plekhm1 Plekho2 Plk5 Plxna2 Plxna4 Plxnb2 Plxnc1 Pms1 Pnma2 Pnmt Pnpla5 Poc1b Podnl1 Podxl2 Pogk Pom121l2
Pop5 Popdc1 Popdc3 Pou3f1 Pou3f3 Pou4f1 Pou4f2 Pou4f3 Pou5f1 Ppa1 Ppargc1b Ppfia3 Ppid Ppil6 Ppm1a Ppm1e Ppm1h Ppp1r14c Ppp1r15b Ppp1r9b Ppp2r5a Ppp3cc Ppp4r4 Prdm1 Prdm12
Prdm13 Prdm14 Prdm16 Prdm6 Prdm8 Prdm9 Prdx6 Prex2 Prkar2b Prkcd Prkce Prkd1 Prkd2 Rax Prlr Prnd Prom1 Prox1 Prpf39 Prph Prr18 Prrg3 Prrt1 Prrx1 Prss16
Prss36 Psmb10 Psmc1 Psmd3 Ptch1 Ptgdr Ptger2 Ptger4 Pth1r Ptma Ptp4a1 Ptpn14 Ptpn18 Ptpn5 Ptprb Ptprg Ptprs Ptprt Ptpru Pxdn Pmp22 Tns1 Rab23 Rab3gap1 Rab3gap2
Rabggtb Rac2 Rala Ralb Rap2a Rarb Rasgef1c Rasgrf1 Rasgrp2 Rasip1 Rasl10a Rasl10b Rassf3 Rbbp7 Rbm24 Rbm38 Rbm47 Rbp1 Rbpjl Rcbtb2 Rcor1 Rcor3 Rcsd1 Reg4 Rel
Rem1 Rem2 Repin1 Rev1 Rfx4 Rfxap Rgl3 Rgma Rgmb Rgs17 Rgs2 Rgs20 Rgs6 Rgs7 Rhbdf1 Rhbdl3 Rhd Rhebl1 Rhob Rhobtb1 Rhobtb3 Rhof Rhoj Rimbp3 Rimklb
Rims1 Rims2 Rlim Rmnd1 Rmnd5b Rnasel Rnf152 Rnf182 Rnf220 Rnf39 Rnft1 Rnpep Robo2 Robo3 Ror1 Rpl23 Rpl37a Rps26 Rps6ka3 Rps6kc1 Rragd Rrs1 Rsad1 Rsph1 Rspo3
Rtn4rl2 Rtp2 Rusc1 Rxfp3 Sack1g Sall1 Sall3 Samd14 Samd5 Satb1 Satb2 Scin Scn5a Scn8a Scrt1 Sctr Scube3 Sdc1 Sdk1 Sdk2 Sec24d Sema3f Sema4c Sema5b Sema6a
Sema6b Sema6c Serinc1 Serpine2 Sertad4 Setx Aig1 Sfmbt2 Sfrp4 Sft2d2 Sp5 Sgcd Sgk3 Spp1 Sgpp2 Sh3bp4 Sh3pxd2b Shank3 Shc2 She Shf Shisa2 Shisa3 Shisa6 Shisa7
Shkbp1 Shmt2 Shox2 Shroom1 Sil1 Sim1 Sim2 Sin3a Sirpa Sirt4 Sirt5 Six1 Six2 Six6 Skp2 Slc12a4 Slc15a1 Slc16a10 Slc16a2 Slc16a3 Slc16a6 Slc16a9 Slc17a6 Slc17a7 Slc18a3
Slc19a2 Slc1a3 Slc22a3 Slc22a5 Slc25a34 Slc25a4 Slc26a4 Slc2a1 Slc2a12 Slc30a10 Slc30a3 Slc32a1 Slc35b3 Slc35d3 Slc35e4 Slc38a1 Slc39a10 Slc39a14 Slc39a8 Slc41a2 Slc43a1 Slc45a3 Slc48a1 Slc4a3 Slc5a8
Slc67a2 Slc6a11 Slc6a15 Slc6a4 Slc6a5 Slc6a7 Slc7a10 Slc7a7 Slc9a2 Slc9a3 Slco4a1 Slco5a1 Slit2 Slit3 Slitrk3 Slitrk5 Smad6 Smap1 Smarcal1 Smarcc2 Smarcd3 Smoc1 Smtn Smurf2 Smyd2
Snai1 Snai2 Snn Snrpf Sntg1 Snx18 Socs2 Socs3 Sod3 Sorcs3 Sos1 Sost Sox1 Sox10 Sox11 Sox13 Sox14 Sox17 Sox21 Sox4 Sox6 Sox7 Sox9 Sp6 Sp8
Sp9 Sparcl1 Spata3 Spata7 Spats2l Spef1 Sphk1 Spns2 Spock2 Spon1 Spop Spry1 Spry4 Src Ssbp2 Sstr2 St8sia2 St8sia4 Stac2 Stat1 Stau2 Stc2 Stk10 Stk17b Stom
Strn4 Suds3 Sumo3 Supt16 Susd4 Sv2c Syne2 Syt1 Syt17 Tac4 Tacstd2 Tada1 Tal1 Tanc2 Tbc1d24 Tbc1d30 Tbc1d4 Tbc1d5 Tbc1d8 Tbx15 Tbx18 Tbx2 Tbx20 Tbx21 Tbx3
Tbx4 Tbx5 Tbxa2r Tcerg1l Tcf15 Tcf21 Tcf7 Tchh Tcp11 Tdrd1 Tekt1 Tektl1 Tex14 Tgfb1 Tgfb2 Tgfbi Tgfbr1 Thap2 Thbd Thop1 Timp3 Tiprl Tjp3 Tle1 Tle3
Tlk2 Tlx1 Tmc7 Tmc8 Tmeff2 Tmem114 Tmem121 Tmem151a Tmem151b Tmem163 Tmem191 Tmem59l Tmem63a Tmem65 Tmem70 Tmtc2 Tnc Tnfaip2 Tnfrsf11a Tnfrsf25 Tnfsf11 Tnik Tnni3 Tnrc18 Tnxb
Tom1l1 Tor3a Tph1 Tpm1 Tpp2 Tppp Traf5 Tram1 Trerf1 Trhde Trib2 Trim17 Trim38 Trpa1 Tshz1 Tshz3 Tsr1 Ttc32 Ttc9b Ttyh3 Tuba4a Tug1 Twist1 Twist2 Txndc17
Txndc9 Ube2b Ube2e1 Ube2m Ube2w Ubl3 Ublcp1 Ubr5 Ubtd2 Ubxn4 Ucn Ufm1 Ugdh Uhrf2 Unc5a Unc5b Unc80 Uncx Upb1 Ush1g Usp43 Usp44 Usp49 Ust Uts2r
Uxs1 Vangl2 Vash2 Vax1 Vcan Vdac1 Vegfa Vezf1 Vgf Vgll2 Vim Vipr2 Vma22 Vpreb1a Vps26a Vrk2 Vsig10 Vsig8 Vstm2a Vstm2b Vsx2 Vwa5b2 Vwc2 Vwce Wasf1
Wdr24 Wdr38 Wdsub1 Wfikkn2 Wnk4 Wnt1 Wnt10b Wnt11 Wnt16 Wnt2 Wnt3 Wnt3a Wnt5a Wnt6 Wnt7b Wnt8a Wt1 Wwc2 Xkr4 Xkr5 Xpot Xtbd1 Ybx2 Yeats4 Zbtb41
Zbtb42 Zbtb46 Zbtb7b Zbtb7c Zcchc2 Zdbf2 Zdhhc17 Zeb2 Zfat Zfp1 Zfp36l1 Zfp36l2 Zfp41 Zfpm2 Zhx1 Zhx2 Zic1 Zic2 Zic5 Zmiz1 Znrf3 Znrf4 Zpbp Zscan18 Zswim6

Gene set: RING1B 27294783 Chip-Seq ESCs Mouse
Study: PMID:27294783
